# UUGCAGU

Organism: Mus musculus
Source: miEAA, miRBase Seed family mature

microRNAs (1):
mmu-miR-6516-5p
